BETAMETHASONE DIPROPIONATE
Homo sapiens, Probes & Drugs

Targets (7):
- ADORA3 (adenosine A3 receptor): biochemical pActivity 4.62
- DRD2 (dopamine receptor D2): biochemical pActivity 6.11
- FTL (ferritin light chain): biochemical pActivity 4.6
- NR1I2 (nuclear receptor subfamily 1 group I member 2): biochemical pActivity 5.29
- NR3C1 (nuclear receptor subfamily 3 group C member 1): agonist; biochemical pActivity 8.0; drug target
- OPRD1 (opioid receptor delta 1): biochemical pActivity 4.8
- PGR (progesterone receptor): biochemical pActivity 6.52
